# neuroblast delamination

Organism: Canis lupus familiaris
Source: Gene Ontology annotations
Aspect: biological process
Evidence codes: IBA biological aspect of ancestor; IEA electronic annotation

The negative regulation of cell adhesion process in which a neuroblast splits off of a neurectodermal sheet.

Genes annotated directly (1):
- AKNA (AT-hook transcription factor): involved in, IBA; IEA

Identifier: GO:0060234
Parent terms: is a delamination
